Organism: Mus musculus
Source: Alliance of Genome Resources curated wild-type expression
Aspect: anatomical structure
Further genes annotated only to more specific terms: 375

Genes expressed here (167):
- Mir23b: (TS22, RNA in situ) PMID:22753148
- Thbs2: (TS21, immunohistochemistry) PMID:10669089
- Tgfbr2: (TS22, immunohistochemistry) PMID:7641785; (TS21, immunohistochemistry) PMID:10446266
- Gtf2ird1 (general transcription factor II I repeat domain-containing 1): (TS25, immunohistochemistry) PMID:12971990; (TS21, immunohistochemistry) PMID:12971990; 1 more
- Irx3 (Iroquois related homeobox 3): (TS21, immunohistochemistry) PMID:36773339
- Spred2: (TS21, knock-in reporter) PMID:20882678
- Fus: (TS21, RNA in situ) PMID:12950080
- Atf1: (TS22, immunohistochemistry) PMID:29445242
- Plxnb1: (TS21, RNA in situ) PMID:18799546
- Cdc42: (TS21, immunohistochemistry) PMID:29684584
- Mir148a: (TS22, RNA in situ) PMID:22753148; (TS21, RNA in situ) PMID:22753148
- Fras1: (TS23, RNA in situ) PMID:17240369
- Map2k2: (TS23, immunohistochemistry) PMID:18203667
- Bmp7: (TS25, RNA in situ) PMID:7560881; (TS23, RNA in situ) PMID:10633853
- Dsg2: (TS22, RNA in situ) PMID:9404003
- Bmp2: (TS21, RNA in situ) PMID:8651889
- Zfp422: (TS23, immunohistochemistry) PMID:12489153; (TS22, immunohistochemistry) PMID:12489153; 1 more
- Sp4: (TS22, RNA in situ) PMID:8660867
- Egfr: (TS22, RNA in situ) PMID:15965977
- Krt8: (TS21, RNA in situ) PMID:30875130
- Cyp26c1 (cytochrome P450, family 26, subfamily c, polypeptide 1): (TS22, RNA in situ) PMID:12915310
- Mapk1: (TS24, immunohistochemistry) PMID:18203667; (TS23, immunohistochemistry) PMID:18203667; 2 more
- Trp63: (TS21, RNA in situ) PMID:30875130
- Sdc1 (syndecan 1): (TS22, immunohistochemistry) PMID:7867507
- Hspg2: (TS21, immunohistochemistry) PMID:21924961
- Dlx5: (TS21, RNA in situ) PMID:9763476
- Ccna2: (TS22, immunohistochemistry) PMID:15649466; (TS22, immunohistochemistry) PMID:12941628; 1 more
- Sema3a (sema domain, immunoglobulin domain (Ig), short basic domain, secreted, (semaphorin) 3A): (TS21, RNA in situ) PMID:11231073
- Dlx2: (TS21, RNA in situ) PMID:1687503
- Mir98: (TS21, RNA in situ) PMID:22753148
- Sox12 (SRY (sex determining region Y)-box 12): (TS21, RNA in situ) PMID:26864488
- Krt17: (TS28, immunohistochemistry) PMID:9786956; (TS22, immunohistochemistry) PMID:9786956
- Rapgef5: (TS23, RNA in situ) PMID:31163262; (TS22, RNA in situ) PMID:31163262
- Timp3: (TS21, immunohistochemistry) PMID:10985432
- Itgb1: (TS21, RNA in situ) PMID:8821033; (TS22, RNA in situ) PMID:8834471
- Zfp932: (TS22, RNA in situ) PMID:21177534
- Bmpr1a: (TS22, RNA in situ) PMID:21185278; (TS24, RNA in situ) PMID:21185278
- Eda: (TS21, RNA in situ) PMID:11203701
- Edar: (TS22, RNA in situ) PMID:15366021; (TS21, RNA in situ) PMID:11203701
- Hs6st2: (TS22, RNA in situ) PMID:15499561
- Nup210: (TS22, immunohistochemistry) PMID:14697343
- Ccna1: (TS21, immunohistochemistry) PMID:15649466; (TS22, immunohistochemistry) PMID:15649466; 1 more
- Flrt2: (TS22, RNA in situ) PMID:19635589
- Dsg3: (TS22, RNA in situ) PMID:9404003
- Lfng: (TS22, RNA in situ) PMID:12167404
- Wnt9b (WNT family member 9B): (TS24, RNA in situ) PMID:12573259
- Ano8: (TS21, RNA in situ) PMID:19059364; (TS26, RNA in situ) PMID:19059364; 1 more
- Ring1: (TS23, RNA in situ) PMID:9312051
- Scube3: (TS21, RNA in situ) PMID:17258941
- Mki67: (TS21, immunohistochemistry) PMID:26318014
- Npnt: (TS23, RNA in situ) PMID:19944102
- Itga6: (TS24, RNA in situ) PMID:8834471; (TS21, RNA in situ) PMID:8834471; 2 more
- Jag1: (TS21, RNA in situ) PMID:9108364; (TS21, RNA in situ) PMID:12167404; 1 more
- Nid2: (TS22, RNA in situ) PMID:12243745
- Sulf1: (TS22, RNA in situ) PMID:18213582
- Ano6: (TS21, RNA in situ) PMID:19059364
- Runx2: (TS22, RNA in situ) PMID:19783797
- Ccnd1: (TS21, immunohistochemistry) PMID:15649466; (TS22, immunohistochemistry) PMID:15649466
- Fbln1: (TS23, RNA in situ) PMID:8850569
- Foxo3: (TS24, RNA in situ) PMID:16326148
- Spry4: (TS21, RNA in situ) PMID:15136142
- Sox11: (TS23, RNA in situ) PMID:9337129; (TS22, RNA in situ) PMID:9337129; 1 more
- Xbp1: (TS22, RNA in situ) PMID:32758541
- Foxo1: (TS24, RNA in situ) PMID:16326148; (TS26, knock-in reporter) PMID:21397048
- Gja1: (TS23, immunohistochemistry) PMID:18946008
- Msx2: (TS24, immunohistochemistry) PMID:19251658; (TS22, immunohistochemistry) PMID:19251658
- Mdk: (TS22, immunohistochemistry) PMID:7867507
- Sox2: (TS22, RNA in situ) PMID:26864488; (TS21, immunohistochemistry) PMID:26846112; 3 more
- Shh: (TS21, RNA in situ) PMID:15151988; (TS21, RNA in situ) PMID:10340755; 5 more
- Mir206: (TS21, RNA in situ) PMID:32722078; (TS22, RNA in situ) PMID:32722078; 1 more
- Cbx2: (TS23, RNA in situ) PMID:9312051
- Foxi2: (TS26, RNA in situ) PMID:16289364; (TS24, RNA in situ) PMID:16289364
- Ano10: (TS22, RNA in situ) PMID:19059364; (TS21, RNA in situ) PMID:19059364
- Pltp: (TS21, RNA in situ) PMID:30875130
- Flrt3 (fibronectin leucine rich transmembrane protein 3): (TS22, RNA in situ) PMID:19635589
- Slc7a8: (TS24, RNA in situ) PMID:10610726
- Mapk3: (TS23, immunohistochemistry) PMID:18203667; (TS21, immunohistochemistry) PMID:18203667; 2 more
- Frem1: (TS23, RNA in situ) PMID:17240369; (TS23, immunohistochemistry) PMID:17240369
- Etv1: (TS21, RNA in situ) PMID:9285689
- Bsg: (TS22, RNA in situ) PMID:20369361; (TS22, immunohistochemistry) PMID:20369361
- Spry1: (TS21, RNA in situ) PMID:15136142; (TS22, RNA in situ) PMID:15136142; 1 more
- Cd2ap: (TS25, immunohistochemistry) PMID:18177421
- Tgfb1: (TS21, RNA in situ) PMID:1723948; (TS21, immunohistochemistry) PMID:28825193
- Eaf2: (TS23, RNA in situ) PMID:14517999
- Mir218-1: (TS21, RNA in situ) PMID:22753148
- Wls: (TS22, RNA in situ) PMID:20549736; (TS22, immunohistochemistry) PMID:20549736
- Creb3l1: (TS23, RNA in situ) PMID:39384739
- Notch2: (TS27, RNA in situ) PMID:7918097; (TS22, RNA in situ) PMID:12167404; 1 more
- Sostdc1: (TS21, RNA in situ) PMID:14623234
- Sox21: (TS21, RNA in situ) PMID:26864488
- Myh10: (TS21, immunohistochemistry) PMID:31393749; (TS22, immunohistochemistry) PMID:31393749
- Hes1: (TS22, RNA in situ) PMID:12167404; (TS21, RNA in situ) PMID:12167404
- Tnfrsf19: (TS21, RNA in situ) PMID:12972005
- Ccn2: (TS21, immunohistochemistry) PMID:28825193
- Sox9: (TS22, RNA in situ) PMID:26864488; (TS21, RNA in situ) PMID:26864488
- Mir378a: (TS21, RNA in situ) PMID:22753148; (TS22, RNA in situ) PMID:22753148
- Map7 (microtubule-associated protein 7): (TS26, RNA in situ) PMID:9745708
- Sox4: (TS21, RNA in situ) PMID:26864488
- Rb1: (TS22, immunohistochemistry) PMID:15649466
- Tgfb3: (TS25, immunohistochemistry) PMID:1955457
- Ngf: (TS21, immunohistochemistry) PMID:8907554
- Wnt5a: (TS24, RNA in situ) PMID:21879290; (TS25, RNA in situ) PMID:21879290; 2 more
- Hbegf: (TS22, RNA in situ) PMID:15965977
- Fjx1: (TS22, RNA in situ) PMID:16145673
- Tgfb2: (TS21, immunohistochemistry) PMID:10446266; (TS25, immunohistochemistry) PMID:1955457
- Jag2: (TS21, RNA in situ) PMID:37330998; (TS21, RNA in situ) PMID:12167404; 3 more
- Foxi3: (TS21, RNA in situ) PMID:23441037
- Pik3r1: (TS22, immunohistochemistry) PMID:18203667; (TS24, immunohistochemistry) PMID:18203667
- Itgb4: (TS22, RNA in situ) PMID:8834471; (TS21, RNA in situ) PMID:8834471
- Homer1: (TS22, immunohistochemistry) PMID:32070057; (TS21, immunohistochemistry) PMID:32070057
- Aldh1a1: (TS24, RNA in situ) PMID:11744377
- Ptn (pleiotrophin): (TS22, immunohistochemistry) PMID:7867507
- Trim24: (TS26, RNA in situ) PMID:10525195
- Yap1: (TS21, immunohistochemistry) PMID:26318014
- Spry2: (TS21, RNA in situ) PMID:15136142; (TS22, RNA in situ) PMID:11731251
- Smo: (TS22, RNA in situ) PMID:9655803
- Nkx3-1: (TS27, RNA in situ) PMID:10415359
- Dsc1 (desmocollin 1): (TS22, RNA in situ) PMID:9404003; (TS23, RNA in situ) PMID:9404003
- Dmd: (TS22, knock-in reporter) PMID:9626497
- Fgfr2: (TS24, RNA in situ) PMID:7655084; (TS22, RNA in situ) PMID:1667382; 1 more
- Dsc3: (TS22, RNA in situ) PMID:9404003
- Dsc2: (TS22, RNA in situ) PMID:9404003
- Cbln1: (TS21, RNA in situ) PMID:30875130
- Lef1: (TS22, RNA in situ) PMID:7958926; (TS21, RNA in situ) PMID:15649466
- Rhbdf1 (rhomboid 5 homolog 1): (TS22, RNA in situ) PMID:15965977
- Sp7: (TS22, RNA in situ) PMID:19783797
- Frg1: (TS22, RNA in situ) PMID:27234941; (TS22, immunohistochemistry) PMID:27234941
- Dspp: (TS21, immunohistochemistry) PMID:16937369
- Phf6: (TS23, RNA in situ) PMID:17698420
- Mir203: (TS22, RNA in situ) PMID:22753148
- Sox13: (TS21, RNA in situ) PMID:26864488
- Homer3: (TS22, immunohistochemistry) PMID:32070057; (TS21, immunohistochemistry) PMID:32070057
- Fgf4: (TS23, RNA in situ) PMID:11023871; (TS21, immunohistochemistry) PMID:28806497
- Fzd3: (TS25, RNA in situ) PMID:16487141
- Hes3 (hes family bHLH transcription factor 3): (TS24, RNA in situ) PMID:9152013
- Notch1 (notch 1): (TS22, RNA in situ) PMID:37330998; (TS27, RNA in situ) PMID:7918097; 2 more
- Mir218-2: (TS21, RNA in situ) PMID:22753148
- Dag1: (TS21, RNA in situ) PMID:7790379
- Pitx1: (TS23, RNA in situ) PMID:18082678; (TS23, RNA in situ) PMID:9226452; 3 more
- Etv5: (TS21, RNA in situ) PMID:9285689
- Cdkn1c: (TS21, immunohistochemistry) PMID:11677056
- Tfdp1: (TS26, RNA in situ) PMID:9000141
- Bambi: (TS22, RNA in situ) PMID:17164417
- Fgf8: (TS21, RNA in situ) PMID:21924961; (TS21, immunohistochemistry) PMID:21924961
- Fermt1: (TS21, RNA in situ) PMID:30875130
- Map2k1 (mitogen-activated protein kinase kinase 1): (TS22, RNA in situ) PMID:23239958; (TS23, immunohistochemistry) PMID:18203667
- Smad3: (TS21, immunohistochemistry) PMID:28825193
- Etv4: (TS21, RNA in situ) PMID:9285689
- Wt1: (TS24, immunohistochemistry) PMID:36403857
- Ssh1: (TS22, RNA in situ) PMID:27588418
- Tead3: (TS25, RNA in situ) PMID:9671946
- Bcl11b: (TS22, immunohistochemistry) PMID:19251658; (TS24, immunohistochemistry) PMID:19251658
- Atf7ip: (TS24, RNA in situ) PMID:10777215
- Lgr6: (TS21, RNA in situ) PMID:24616052
- Slc10a7 (solute carrier family 10 (sodium/bile acid cotransporter family), member 7): (TS24, RNA in situ) PMID:31191616; (TS22, RNA in situ) PMID:31191616
- Dsg1a: (TS22, RNA in situ) PMID:9404003
- Homer2 (homer scaffolding protein 2): (TS22, immunohistochemistry) PMID:32070057; (TS21, immunohistochemistry) PMID:32070057
- Gli1: (TS22, RNA in situ) PMID:10340755
- Pten: (TS24, immunohistochemistry) PMID:18203667; (TS23, immunohistochemistry) PMID:18203667
- Reln: (TS22, RNA in situ) PMID:9337136
- Set: (TS22, RNA in situ) PMID:11461004
- Nrp2: (TS22, RNA in situ) PMID:11231073
- Sema3c (sema domain, immunoglobulin domain (Ig), short basic domain, secreted, (semaphorin) 3C): (TS26, RNA in situ) PMID:11231073
- Smad2: (TS21, immunohistochemistry) PMID:28825193
- Aldh1a3: (TS24, RNA in situ) PMID:11744377
- Sema3f: (TS21, immunohistochemistry) PMID:21924961; (TS21, RNA in situ) PMID:11231073; 1 more
- Sox6: (TS21, RNA in situ) PMID:26864488

Structure: tooth epithelium
Identifier: EMAPA:32903
Parent terms: is a jaw epithelium; part of tooth
Child terms with annotated genes: upper jaw tooth epithelium (71); lower jaw tooth epithelium (230); molar epithelium (321); enamel organ (409); incisor epithelium (173); dental lamina (81)
